Structure: dch3 neuron
Species: Drosophila melanogaster
Database: Alliance of Genome Resources curated wild-type expression
Description: Sensory neuron that innervates a dorsal triscolopidial chordotonal organ, located in the dorsal region of a larval thoracic segment.
Identifier: FBbt:00002010
Parent terms: is a larval intersegmental nerve sensory neuron; is a larval chordotonal neuron

Genes expressed here (2):
- iav (inactive): (embryonic stage 14, RNA in situ) PMID:21283833
- fd3F (forkhead domain 3F): (embryonic stage 14, RNA in situ) PMID:21283833
